Gene set: NCI-H2810
Species: Homo sapiens
Database: Harmonizome dataset Klijn et al., Nat. Biotechnol., 2015 Cell Line Gene Mutation Profiles
Description: cell line derived from lung (Klijn et al., Nat. Biotechnol., 2015)
Set type: cell line
Association: gene-cell line associations by mutation of gene in cell line
Measurement: single nucleotide polymorphism by microarray

Genes (50):
CENPH HGS MELTF RHBDL3 GPATCH4 ZBTB7A POLQ BBX RNF213 UBA7 PNRC1 GRAMD4 SGCA RECQL4 TP53 MYO9B KIF4B CDIPT FBXL19 TP53BP2 LARS2 SH3BP1 UNC45A HSDL2 GPNMB
EPB41L4B RAI1 ATAD3B CEP350 MAP6 SSBP3 CD46 GALC TSKU PCDHB13 CNTLN PIEZO1 WDR31 PLEKHG3 ANO8 INPP4B MKNK1 HDAC4 COQ9 SON PLAAT5 MMP17 SH3YL1 ZNF512 CASD1
